# TG(22:2(13Z,16Z)/20:4(8Z,11Z,14Z,17Z)/22:5(4Z,7Z,10Z,13Z,16Z))

Organism: Homo sapiens
Source: Harmonizome dataset HMDB Metabolites of Enzymes
Set type: metabolite
Association: protein-metabolite associations by manual literature curation
Measurement: association by literature curation

Genes (34):
- CEL (carboxyl ester lipase)
- APOA5 (apolipoprotein A5)
- LIPE (lipase E, hormone sensitive type)
- LIPA (lipase A, lysosomal acid type)
- PNLIPRP1 (pancreatic lipase related protein 1)
- PNLIPRP2 (pancreatic lipase related protein 2 (gene/pseudogene))
- LIPC (lipase C, hepatic type)
- APOE (apolipoprotein E)
- MOGAT1 (monoacylglycerol O-acyltransferase 1)
- APOC3 (apolipoprotein C3)
- P4HB (prolyl 4-hydroxylase subunit beta)
- LIPG (lipase G, endothelial type)
- MGLL (monoglyceride lipase)
- APOB (apolipoprotein B)
- APOA4 (apolipoprotein A4)
- SLC27A1 (solute carrier family 27 member 1)
- MOGAT3 (monoacylglycerol O-acyltransferase 3)
- MTTP (microsomal triglyceride transfer protein)
- CPT1A (carnitine palmitoyltransferase 1A)
- LPL (lipoprotein lipase)
- CETP (cholesteryl ester transfer protein)
- MOGAT2 (monoacylglycerol O-acyltransferase 2)
- CPT2 (carnitine palmitoyltransferase 2)
- CD36 (CD36 molecule (CD36 blood group))
- APOA1 (apolipoprotein A1)
- LIPF (lipase F, gastric type)
- PNPLA4 (patatin like domain 4, phospholipase and triacylglycerol lipase)
- PLB1 (phospholipase B1)
- DGAT1 (diacylglycerol O-acyltransferase 1)
- CES1 (carboxylesterase 1)
- PNLIP (pancreatic lipase)
- PNPLA3 (patatin like domain 3, 1-acylglycerol-3-phosphate O-acyltransferase)
- DGAT2 (diacylglycerol O-acyltransferase 2)
- CPT1B (carnitine palmitoyltransferase 1B)

Link: http://www.hmdb.ca/metabolites/HMDB54593
